Organism: Homo sapiens
Source: Harmonizome dataset Klijn et al., Nat. Biotechnol., 2015 Cell Line Gene Mutation Profiles
Set type: cell line
Association: gene-cell line associations by mutation of gene in cell line
Measurement: single nucleotide polymorphism by microarray

Genes (61):
- PLA2R1 (phospholipase A2 receptor 1)
- CDH10 (cadherin 10)
- VPS18 (VPS18 core subunit of CORVET and HOPS complexes)
- KIFC1 (kinesin family member C1)
- ETFBKMT (electron transfer flavoprotein subunit beta lysine methyltransferase)
- ZNF773 (zinc finger protein 773)
- RNF122 (ring finger protein 122)
- GTPBP4 (GTP binding protein 4)
- PRR12 (proline rich 12)
- BAX (BCL2 associated X, apoptosis regulator)
- RUNX1 (RUNX family transcription factor 1)
- SH2B1 (SH2B adaptor protein 1)
- CBL (Cbl proto-oncogene)
- COL6A2 (collagen type VI alpha 2 chain)
- C6orf132 (chromosome 6 open reading frame 132)
- GPATCH1 (G-patch domain containing 1)
- HDAC7 (histone deacetylase 7)
- OASL (2'-5'-oligoadenylate synthetase like)
- MLLT10 (MLLT10 histone lysine methyltransferase DOT1L cofactor)
- DMXL1 (Dmx like 1)
- LAMA3 (laminin subunit alpha 3)
- SPTLC3 (serine palmitoyltransferase long chain base subunit 3)
- PCMTD2 (protein-L-isoaspartate (D-aspartate) O-methyltransferase domain containing 2)
- CEBPZ (CCAAT enhancer binding protein zeta)
- CNIH1 (cornichon family member 1)
- ZNF267 (zinc finger protein 267)
- UIMC1 (ubiquitin interaction motif containing 1)
- BICRAL (BICRA like chromatin remodeling complex associated protein)
- ZNF805 (zinc finger protein 805)
- TMEM67 (transmembrane protein 67)
- CES2 (carboxylesterase 2)
- GNPAT (glyceronephosphate O-acyltransferase)
- PALM (paralemmin)
- CNST (consortin, connexin sorting protein)
- CENPB (centromere protein B)
- SLITRK5 (SLIT and NTRK like family member 5)
- RBM20 (RNA binding motif protein 20)
- PYHIN1 (pyrin and HIN domain family member 1)
- ZNF649 (zinc finger protein 649)
- CD47 (CD47 molecule)
- ZNF654 (zinc finger protein 654)
- REEP4 (receptor accessory protein 4)
- CENPT (centromere protein T)
- PPP1R12C (protein phosphatase 1 regulatory subunit 12C)
- EXOSC6 (exosome component 6)
- PLCB1 (phospholipase C beta 1)
- SLC66A2 (solute carrier family 66 member 2)
- HERC1 (HECT and RLD domain containing E3 ubiquitin protein ligase family member 1)
- RAD23A (RAD23 nucleotide excision repair protein A)
- CD2BP2 (CD2 cytoplasmic tail binding protein 2)
- HEATR1 (HEAT repeat containing 1)
- NUDT17 (nudix hydrolase 17)
- CRTC1 (CREB regulated transcription coactivator 1)
- ZNF800 (zinc finger protein 800)
- ZXDA (zinc finger X-linked duplicated A)
- NUP42 (nucleoporin 42)
- DTX2 (deltex E3 ubiquitin ligase 2)
- COP1 (COP1 E3 ubiquitin ligase)
- ARHGAP31 (Rho GTPase activating protein 31)
- SART1 (spliceosome associated factor 1, recruiter of U4/U6.U5 tri-snRNP)
- TBC1D9 (TBC1 domain family member 9)

Set: NCI-H2461
cell line derived from lung (Klijn et al., Nat. Biotechnol., 2015)
